# adult antennal sense organ

Organism: Drosophila melanogaster
Source: Alliance of Genome Resources curated wild-type expression

Any sense organ (FBbt:00005155) that is part of some antenna (FBbt:00004511).

Genes expressed here (3):
- Ir25a (Ionotropic receptor 25a): (adult stage, RNA in situ) PMID:19135896
- Ir8a (Ionotropic receptor 8a): (adult stage, RNA in situ) PMID:19135896
- Ir76b (Ionotropic receptor 76b): (adult stage, RNA in situ) PMID:19135896

Further genes annotated to more specific terms (105):
a10, a5, Alh, Amt, Arr2, ato, ATP8B, Atpalpha, Bmcp, brv1, CAP, cato, Cep164, Cep89, CG13133, CG32373, CG8086, chn, Dhc93AB, Dnaaf3, Dnaaf4, dsx, E(spl)m2-BFM, elav, eys,
fru, Gbeta76C, Gr21a, Gr63a, iav, Ir21a, Ir31a, Ir40a, Ir64a, Ir68a, Ir75a, Ir75b, Ir75c, Ir75d, Ir76a, Ir84a, Ir92a, Ir93a, Itpr, lush, lz, mir-263b, nan, neur, nompC,
nrv2, Obp19a, Obp19d, Obp28a, Obp59a, Obp69a, Obp83a, Obp83b, Obp84a, Or10a, Or19a, Or19b, Or22a, Or22b, Or23a, Or33c, Or35a, Or42b, Or43a, Or43b, Or47a, Or47b, Or49a, Or49b, Or56a,
Or59b, Or65a, Or67a, Or67b, Or67c, Or67d, Or69a, Or82a, Or83c, Or85a, Or85b, Or88a, Or92a, Or98a, Orco, Os-C, Osi8, pros, Rh3, Rh6, scrib, sd, sens, trpl, twy,
Ubr3, unc-4, Wdr92, wtrw, yuri

Identifier: FBbt:00007151
Parent terms: is a adult sense organ; is a antennal sense organ; part of antenna
Child terms with annotated genes: antennal segment 3 sense organ (77); antennal segment 2 sense organ (40); adult antennal sensillum (68)
